Organism: Rattus norvegicus
Source: Rat Genome Database disease ontology annotations
Evidence codes: ISO sequence orthology

Genes annotated directly (1):
- Hmgcr (3-hydroxy-3-methylglutaryl-CoA reductase): ISO from OMIM; ISO from ClinVar PMID:25741868

Disease: autosomal recessive limb-girdle muscular dystrophy type 28
An autosomal recessive limb-girdle muscular dystrophy characterized by progressive muscle weakness affecting the proximal and axial muscles of the upper and lower limbs that has material basis in homozygous or compound heterozygous mutation in the HMGCR gene on chromosome 5q13.
Identifier: DOID:0061130
Synonyms: autosomal recessive limb-girdle muscular dystrophy-28; LGMDR28; Limb-girdle, type 28R; MYOPATHY, LIMB-GIRDLE, ADULT-ONSET
Parent terms: is a autosomal recessive limb-girdle muscular dystrophy
